Organism: Homo sapiens
Source: Enrichr library SubCell BarCode
Set type: proteins located in a subcellular compartment
Resource: http://www.subcellbarcode.org/

Genes (1119):
TMEM53, DCBLD1, WNT10A, MYRF, LINC03040, FBXL20, UBL3, TRIM4, ELFN2, PLCH1, NCOA4, SPCS3, CEMIP2, MBTPS1, PINK1, ILDR1, UQCC3, SDC1, BCLAF1, MRPL49, FAAH2, KRT8, LAMA5, PTPN2, JAG2,
FZD6, BTBD6, VTCN1, NCLN, HSD17B4, CHIC2, MMP15, IL20RB, LRFN4, CHIC1, HMGCR, RYK, ARL6IP5, SLC23A2, RAB3A, SPAG4, ZNF700, NRN1, LRP5, PTK7, MGAM, TSPAN3, ZNF260, SFXN4, CDCP1,
HS6ST2, EPHA7, VMA12, SLC16A3, DENND2C, STX3, NHERF2, STS, FAM174A, SMIM8, ARHGAP23, DDR1, AMFR, GPX8, SNAP47, B3GAT3, MICA, F2, ANKRD13C, MROH6, SLC19A2, SLC67A1, EMB, P3H2, SEMA4B,
TREX1, DNAJC9, GPC1, RRBP1, TESK1, KRT16, CLDN4, ABCC3, MOSPD3, CDC42SE2, RAC2, CD55, R3HDM4, NRIP1, EFNB1, INHBB, B2M, MICAL2, AP1S3, USP20, SLC2A12, TMTC2, PALS1, GTF3C3, CD164L2,
CHST15, C19orf25, FAXC, ERRFI1, DKK1, ZBED5, ERP44, CCDC59, EXT1, FBXL2, CD82, PTPRS, LAMB2, TAS1R3, ANKRD33B, LBR, CYSRT1, TMBIM1, AP2M1, SLC6A11, ANO1, FKBP11, ITGB8, APOL3, ADRB2,
COLGALT2, FUNDC2, PROS1, VSIR, PRKCH, SLC6A9, FAR1, ATP10D, HMOX1, BACE2, C19orf38, SURF4, WLS, FASTKD3, ATP1B1, PON3, TRIM13, MBP, RNF11, RNF24, HLA-E, SLC44A1, LRP8, PLSCR1, FZD3,
MRPL9, MIA2, ROR1, LRP11, TMEM154, CALCRL, PRG4, NUCB1, SPG11, NRP1, SH3BP4, CYB5A, TRAPPC14, OSTM1, TMEM101, REEP4, TMEM79, GLRB, TDRD3, MRPL50, RBMX, ATP7B, KNOP1, VWA1, GNPTG,
DENND2D, ARL4C, SEL1L3, CAVIN3, SPECC1, EFCAB7, ITPRIP, FMNL3, RCE1, APBB2, S1PR2, SUSD2, F10, SLC20A1, LRRC8D, STEAP4, EMC7, MPZL2, TMEM35B, ACVR1B, CDON, PPP1R16A, SLC7A6, SEMA4C, PPIB,
HACL1, CDIPT, SGCB, ELMOD3, MRPL42, NF2, RNF19B, MT-ND4, CD151, ACSL1, SMIM15, JKAMP, ESYT2, PMAIP1, CHST4, SCAMP4, PTPRA, SBF2, UBE4A, PEX11G, KIAA1549, SPINT1, STX2, LNPK, CHP1,
PEX7, GDPD1, CDKAL1, TMEM92, SYT7, PLEK, SACK1H, ANKEF1, RAB19, EGFR, SNRNP48, RHOB, CDK17, PLXNA2, APMAP, JAK1, SLC12A6, DNAJC22, GJB4, PLXND1, DDX28, IFI30, DHDDS, MRPL46, CBX4,
HRAS, MUC15, ZNF552, MIGA2, LTAP1, PCDH1, ARRDC3, DGCR2, SNRNP27, RALBP1, KRAS, ADAMTS12, CDC42EP1, SLC16A2, ERH, SEMA4D, RAP1B, MRPL47, ID3, TNFRSF1A, PRRG1, F5, TRPV3, CMTM6, MMP14,
TMEM106C, OGDH, RTN2, C3orf52, ITGB4, METTL9, ADAMTSL1, SLC41A3, PACC1, COA1, HS3ST1, TFB1M, MRPL3, ANKRD46, CYB5D2, TMEM260, MYO5C, PLXNB1, SLC1A4, RTN1, SYPL1, PARD6A, RHOG, GET1, SLC9B2,
ADGRL1, STXBP3, GNA15, MRPL44, TMEM63B, KRT6A, TXNDC16, PLTP, PTPRE, YIF1A, CCDC8, VMA22, ARHGAP32, RAB36, TULP3, ECT2, TOP3B, WFS1, KREMEN2, RUBCN, ST14, TPBG, CHPT1, BCAM, TPRA1,
ITGA1, C1orf21, SLC20A2, FBXO16, PIGM, FXYD3, PEX16, LMF2, HSD17B11, NUMB, SIKE1, APLP2, MYEOV, TENT2, DGKE, ANKRD22, EMP2, EPS8, PTGES, ICAM5, ZNF165, DCUN1D3, MRPL11, RAB5B, RIC1,
ZNHIT3, TGFA, SLC38A1, LIMA1, TMEM131L, RDH11, C11ORF48, TBC1D30, CD44, ATP2A1, GNB1, TLCD3A, CLMN, WWP2, SGCE, IL13RA1, ADAM10, PPT1, PIGG, PIP4P2, L1CAM, REPS1, FST, ADAM17, TSPAN5,
ZDHHC9, ARL15, KRIT1, ALG8, PCNX3, TLR6, ORMDL3, PARP12, TMEM256-PLSCR3, GNA13, EPB41L5, CDCA3, DAGLA, CELSR1, SVIL, GNAI2, LRFN1, IL17RC, ADAM15, SPNS2, NOL12, GNG10, HNRNPU, BCL2L1, FLRT1,
LYN, TMEM231, STEAP1B, MRPS27, PITPNM3, RTP4, MELTF, CRIM1, MRPS10, UBTD2, XK, C1orf159, ZBTB1, MRPS18B, SLC38A2, RDH14, LAMB1, PLEC, KANK2, PIGT, SEMA7A, GCNT2, PRR7, BBC3, RYR2,
CTDSPL, MET, CD276, ZNF320, MRPL4, AGPAT3, MAP7, RGMB, AGPAT1, MYO1C, LSR, DRC4, ERBB3, MYADM, PEX12, MOGS, PCSK6, RGS20, STX11, DROSHA, CHRDL2, PTPN4, RNF144B, GM2A, TMEM67,
GTF3C2, PIGS, CELSR3, SRGAP2, TMTC4, RNFT2, ADCY6, SLC43A1, S100A16, PRSS21, FAM171B, FICD, CILK1, PLEKHG5, MRM3, RNF130, HGF, CHRNA5, WDR20, ABHD5, ITGB5, EBP, RBMX2, TMEM106A, MRPL18,
COIL, FNDC3B, CYB5B, FLVCR1, NEO1, TMEM205, CARD10, APH1A, RNF185, MRPL24, CMTM4, STRA6, LAMP1, SMPD2, SLC22A23, MST1R, RPS23, GPR161, ZNF281, ATP7A, OSBPL5, ARRDC2, CCNL1, PIP5K1C, IL36R,
STON2, ELMOD2, YES1, PIGB, RNF139, PRSS12, AP3S2, AP5B1, ADGRG6, SYTL1, ZDHHC3, AP2S1, MYO10, KRT13, CEP120, TM2D3, FLVCR2, MRPL27, DSG3, ITGB6, HINT3, RTL1, TSPAN1, ATP2A2, LYPD3,
OAF, TMEM129, GJB3, QPCTL, NCR3LG1, ABHD2, PANX1, LIPE, HLA-B, LCLAT1, MILR1, MPZL1, CYBC1, GPAA1, TMEM258, ZNF594, ANKLE2, LRP12, CD58, G3BP2, STEAP1, CEP95, LACTB, GPRIN1, KRTCAP3,
GPR176, HAPLN3, TIAM2, RAP2A, C1QL1, CD9, DLG5, AURKAIP1, STING1, TMEM41B, DHCR24, CMTM3, APOL2, TMPPE, SPRED1, MRPL43, ZW10, CC2D2A, PLXNA3, RAP1A, ELOVL5, ITPRIPL2, CTSD, F2R, LZTS2,
SARAF, TRPM7, NECTIN4, FBLN1, ANKRA2, GBA2, SNAP23, SCCPDH, RRAS2, USP12, LSG1, PRNP, MAP3K11, IGFBP2, TMC6, TNFSF9, RPGRIP1L, FAAH, MRPL20, NFE2L1, TTC8, RP2, EMC6, TBC1D20, OAS1,
KRT15, SGO2, DYDC2, NPDC1, HSPA5, TSPAN6, ALPG, COQ6, GNAO1, AMACR, MRPL35, SCARB1, CCDC69, TCF25, TNFRSF21, RAB13, CYB561A3, TBC1D10B, LGR4, ZNF287, DHFR2, CHMP6, PEX10, CEP89, LONP2,
IL4R, LGALS8, ABHD3, ARHGEF40, TMEM234, FLYWCH1, PRR3, TEDC1, TGFB1, IP6K1, NOP16, COL6A2, MRPL32, RTN4R, PLXNB3, ASIC1, TXNDC15, MRPL40, ALYREF, TSPAN13, CTSV, MKS1, BTN2A1, SLC52A2, RAB3D,
PEX6, ABHD17B, FZD7, PON2, ABCG2, SLC25A17, TMEM248, SPEG, LY6D, IGSF9, PNPLA6, BAIAP2L1, NGRN, BTN3A1, PPFIBP1, PSEN1, BBS10, PTTG1IP, CST3, VPS13A, ZNF696, ITGB1BP1, TMEM184C, ANPEP, POLRMT,
MRPL17, CISD2, EMC10, HSD3B7, MIDEAS, PCNX4, ADIPOR1, CHD7, PECR, RNF217, IL17RA, TMC5, PGRMC1, PI4KA, TLL2, CERS2, ACAD11, SERINC5, ACVR1, SELENOS, ANKRD27, TCTN1, ABCA2, CA9, CORO2A,
TACC1, BLTP2, DUSP11, WBP1L, EFNB2, LIN7C, CD320, COL17A1, GNAS, RAB22A, P2RY2, CKAP2L, LGALS9, CD109, PTRH1, ABCD1, PLXNA1, SEBOX, MBLAC2, ITGA2, SLC37A2, HACL2, MARCHF8, ACP3, CTSA,
GPR155, VRK2, IL15RA, NPTXR, GTPBP10, BLZF1, FJX1, ZNF408, DNAJC18, KRT18, B3GALT6, MRPS2, SLC35D1, TIPARP, RPS27L, CDR2, RPS15A, ADCY7, ZSCAN16, CAV2, ACOX3, SLC30A1, PIGC, IGFBP6, MYORG,
VASN, SLC25A10, ALG3, PEX13, CEP70, ADIPOR2, KITLG, KLK10, LEPROTL1, FAM8A1, COXFA4, RHBDF2, CD99, PLEKHB2, TMEM237, MCM10, CD47, PIP5K1A, CYBRD1, USP43, FBL, SLC12A7, ATL1, RAB18, LRIG3,
CRACDL, SACM1L, PRSS23, ZMAT5, DCBLD2, RAB24, ANTXR1, TOR3A, GPATCH4, ZNF684, TMEM65, AGPS, IL17RD, SLC22A4, CD59, PDCD7, SPRY4, KLF6, DPAGT1, TMEM185B, HACD2, GPR143, SDC4, TOMM6, SLC29A2,
MCPH1, MDK, SLC9A2, ZC3H4, SDF4, ERMAP, BST2, DPP7, ATP2C2, LDAH, MEGF9, WDR90, DTX2, C1orf53, FRMD5, TMEM132A, NFE2L3, TMEM127, RESF1, ANTXR2, FRS2, SLC26A6, CD83, ITGA3, MCFD2,
HGFAC, CYP4F11, TRPM4, TRIQK, MRPL52, DGAT1, TMC7, ITPR1, LGALS3BP, ARFGAP1, CHCHD5, CTSC, MARCHF7, TIMP2, USE1, MYO1B, GNB4, DPY19L3, IDUA, SEC61B, COBL, GADD45GIP1, PAFAH2, ALG2, EDEM3,
LMF1, SLC7A1, DNAJC14, MRPL1, TCTN2, NUCB2, COQ5, IGSF8, KRT3, CLDN23, GNG12, DISP2, B3GNT3, PRELID3A, ERFE, SLC4A2, ADAM8, DAAM1, ARHGEF4, MRPL58, PTAFR, ADAMTSL4, COQ7, STC2, ARV1,
UBTD1, RAB23, KPNA7, TMEM128, GK5, TXLNB, ITPRID2, LY75, ZKSCAN1, ANKRD9, TPRN, ERN1, MRPS15, SACK1B, RDH10, RAB21, ATP9A, GNAI1, FZD2, HSPG2, TSPAN14, SERPINA1, ITGAV, TMEM51, SLC66A2,
TNK2, SMPDL3B, RHBDD3, PRXL2C, RNF170, AMER1, CCN1, MRPL54, FAM241B, LAMC1, MPV17L2, ALG13, SC5D, SLC31A1, CDS1, RNF145, PIGX, CCNY, SLCO4A1, TMEM230, SLC19A1, SYVN1, JPH2, BACE1, AUP1,
P3H1, NPC1L1, TMEM9, RAB12, LRATD2, RAB27B, PLD3, ALG14, MRPL37, SIGIRR, CACNG4, TRAIP, SELENON, ECM1, PGS1, SERPINB7, PACSIN3, ATP6AP1, RALA, DYNC2I1, NETO2, MRPL39, GPR39, ERBB2, SCAP,
ADGRE5, ZNF33A, CAVIN1, TRUB2, SH3TC2, UVSSA, C19orf81, TMCO1, COMT, KDF1, CGREF1, MGST2, LLGL2, TMEM214, EPHB4, PKP1, TNFRSF10B, NBAS, STOM, EPCAM, TACSTD2, TM2D2, TRNP1, DHRS7B, ESAM,
MRPL15, CRELD1, PAK6, ADAM12, FKBP8, ST7, TYSND1, ADGRF1, ARSD, CNNM3, ABCC5, DENND2B, LMBR1L, RETSAT, OSBPL10, RAB8A, NXPE3, MAGT1, PUSL1, TMPRSS3, SLC15A3, PCSK9, BMPR2, SH3RF2, GGT7,
ARHGEF17, C3, POSTN, NAPEPLD, C6orf120, DUOXA1, UTS2, MCAT, DPM1, KIF14, MMP19, SLC9A1, CDC6, PCNX1, SLC46A1, IL27RA, TMEM80, POR, LRRC8E, WDFY2, PLCD3, NOTCH1, RELT, RAPGEFL1, PLEKHA8,
TMTC3, MARCHF6, PLEKHN1, TRHDE, STOX2, MRPL19, MARVELD2, FXYD5, SNX29, GCC2, FN1, RUSF1, SLC25A21, EFR3A, PREB, PLOD1, MRPS26, B3GALNT2, TNC, DSC1, VEPH1, VPS13B, DAD1, JAK2, CEP164,
GASK1B, PDCD1LG2, ACVR1C, GNAI3, SACK1F, CARMIL3, MFAP3, CD99L2, NOTCH2, SPTLC1, MRPL48, NET1, KALRN, CDS2, DNAJB2, SELENOP, SLC11A2, ADPRH, NETO1, TMEM147, NUS1, DEGS1, CLMB, NOG, ABHD17A,
KRT79, GAS6, MLF1, TNFRSF10D, PTPN22, GTF3C6, RABL3, LRP6, CTSZ, DHRS13, GNAQ, VMP1, PLAUR, RNASET2, ZNF787, PKMYT1, LEPROT, HLA-A, SMIM13, MFHAS1, TOR4A, TFPI, NIPA1, RASSF1, PMEPA1,
MRPS18A, SLC25A33, CNNM4, ERVMER34-1, TTC7B, MYO1D, PIMREG, SANBR, PRSS8, CYP4V2, RAB3B, MPDZ, BFAR, NCS1, EMC9, MRPL53, ZNF224, DRAM2, EPHA1

Gene list: A431 Secretory Unclassified 30609389
